Relations of Homo sapiens MIR18B in curated interaction databases, through Pathway Commons

MIR18B interacts with APOBEC3B (BioGRID) [PMID 28431233]; ATF1 (BioGRID) [PMID 28431233]; C1QBP (BioGRID) [PMID 28431233]; CELF1 (BioGRID) [PMID 28431233]; CELF2 (BioGRID) [PMID 28431233]; CPSF1 (BioGRID) [PMID 28431233]; CPSF6 (BioGRID) [PMID 28431233]; CPSF7 (BioGRID) [PMID 28431233]; DARS1 (BioGRID) [PMID 28431233]; DDX1 (BioGRID) [PMID 28431233]; DDX21 (BioGRID) [PMID 28431233]; DDX3X (BioGRID) [PMID 28431233]; DDX3Y (BioGRID) [PMID 28431233]; DHX36 (BioGRID) [PMID 28431233]; EIF2AK2 (BioGRID) [PMID 28431233]; EPRS1 (BioGRID) [PMID 28431233]; FAM98A (BioGRID) [PMID 28431233]; FAM98B (BioGRID) [PMID 28431233]; FUS (BioGRID) [PMID 28431233]; GRSF1 (BioGRID) [PMID 28431233]; HARS2 (BioGRID) [PMID 28431233]; HNRNPA0 (BioGRID) [PMID 28431233]; HNRNPA1 (BioGRID) [PMID 28431233]; HNRNPA2B1 (BioGRID) [PMID 28431233]; HNRNPA3 (BioGRID) [PMID 28431233].
MIR18B interacts with HNRNPF (BioGRID) [PMID 28431233]; HNRNPH1 (BioGRID) [PMID 28431233]; HNRNPH2 (BioGRID) [PMID 28431233]; HNRNPH3 (BioGRID) [PMID 28431233]; HNRNPK (BioGRID) [PMID 28431233]; HNRNPL (BioGRID) [PMID 28431233]; HNRNPM (BioGRID) [PMID 28431233]; HNRNPR (BioGRID) [PMID 28431233]; IARS1 (BioGRID) [PMID 28431233]; IGF2BP1 (BioGRID) [PMID 28431233]; IGF2BP2 (BioGRID) [PMID 28431233]; IGF2BP3 (BioGRID) [PMID 28431233]; KARS1 (BioGRID) [PMID 28431233]; LARP7 (BioGRID) [PMID 28431233]; LARS1 (BioGRID) [PMID 28431233]; LIN28A (BioGRID) [PMID 28431233]; LRPPRC (BioGRID) [PMID 28431233]; MARS1 (BioGRID) [PMID 28431233]; MATR3 (BioGRID) [PMID 28431233]; MSI2 (BioGRID) [PMID 28431233]; NOL6 (BioGRID) [PMID 28431233]; NONO (BioGRID) [PMID 28431233]; NUDT16L1 (BioGRID) [PMID 28431233]; NUDT21 (BioGRID) [PMID 28431233]; P3H1 (BioGRID) [PMID 28431233].
MIR18B interacts with PDCD11 (BioGRID) [PMID 28431233]; PGAM5 (BioGRID) [PMID 28431233]; PLOD1 (BioGRID) [PMID 28431233]; PRMT1 (BioGRID) [PMID 28431233]; PTBP1 (BioGRID) [PMID 28431233]; PTBP3 (BioGRID) [PMID 28431233]; PTCD3 (BioGRID) [PMID 28431233]; PUF60 (BioGRID) [PMID 28431233]; PUM1 (BioGRID) [PMID 28431233]; PURA (BioGRID) [PMID 28431233]; QARS1 (BioGRID) [PMID 28431233]; RARS1 (BioGRID) [PMID 28431233]; RBFOX2 (BioGRID) [PMID 28431233]; RBM14 (BioGRID) [PMID 28431233]; RBM14-RBM4 (BioGRID) [PMID 28431233]; RTCB (BioGRID) [PMID 28431233]; SART3 (BioGRID) [PMID 28431233]; SF3A1 (BioGRID) [PMID 28431233]; SF3B1 (BioGRID) [PMID 28431233]; SF3B2 (BioGRID) [PMID 28431233]; SF3B3 (BioGRID) [PMID 28431233]; SF3B4 (BioGRID) [PMID 28431233]; SFPQ (BioGRID) [PMID 28431233]; SYNCRIP (BioGRID) [PMID 28431233]; TAF15 (BioGRID) [PMID 28431233].
MIR18B interacts with TRA2B (BioGRID) [PMID 28431233]; TRIM26 (BioGRID) [PMID 28431233]; TRIM71 (BioGRID) [PMID 28431233]; U2SURP (BioGRID) [PMID 28431233]; UPF1 (BioGRID) [PMID 28431233]; UTP20 (BioGRID) [PMID 28431233]; YBX1 (BioGRID) [PMID 28431233]; YBX2 (BioGRID) [PMID 28431233]; YBX3 (BioGRID) [PMID 28431233]; ZFR (BioGRID) [PMID 28431233]; ZNF346 (BioGRID) [PMID 28431233].